# UDP-N-acetylgalactosamine transmembrane transport

Organism: Canis lupus familiaris
Source: Gene Ontology annotations
Aspect: biological process
Evidence codes: IEA electronic annotation

The directed movement of UDP-N-acetylgalactosamine into, out of or within a cell, or between cells, by means of some agent such as a transporter or pore. UDP-N-acetylgalactosamine is a substance composed of N-acetylgalactosamine, a common structural unit of oligosaccharides, in glycosidic linkage with uridine diphosphate.

Genes annotated directly (2):
- SLC35D1 (solute carrier family 35 member D1): involved in, IEA
- SLC35D2 (solute carrier family 35 member D2): involved in, IEA

Identifier: GO:0015789
Parent terms: is a pyrimidine nucleotide-sugar transmembrane transport
